Regulator: ARX (aristaless related homeobox)
Species: Homo sapiens
Database: RegNetwork

Targets (4):
KDM5C, LMO1, PAX4, SHOX2
